# photoreceptor connecting cilium

Organism: Mus musculus
Source: Gene Ontology annotations
Aspect: cellular component
Evidence codes: IBA biological aspect of ancestor; IDA direct assay; IEA electronic annotation; IMP mutant phenotype; ISO sequence orthology; ISS sequence or structural similarity

The portion of the photoreceptor cell cilium linking the photoreceptor inner and outer segments. It's considered to be equivalent to the ciliary transition zone.

Genes annotated directly (47):
- Adgrv1 (adhesion G protein-coupled receptor V1): located in, IDA (part of retina) PMID:17906286
- Alpk1 (alpha-kinase 1): located in, IDA PMID:30967659
- Arl3 (ADP-ribosylation factor-like 3): located in, ISS; IEA; ISO
- Bbs4 (Bardet-Biedl syndrome 4): located in, IDA PMID:23943788
- Cep290 (centrosomal protein 290): located in, IDA PMID:16632484; IDA PMID:16682973; IDA (part of camera-type eye photoreceptor cell; part of retina) PMID:23943788
- Cetn1 (centrin 1): located in, IDA PMID:15347651; IDA PMID:30120214
- Cetn2 (centrin 2): located in, IDA PMID:15347651
- Cetn3 (centrin 3): located in, IDA PMID:15347651; IDA (part of camera-type eye photoreceptor cell; part of retina) PMID:22031837; IDA (part of photoreceptor cell) PMID:24833722
- Cfap410 (cilia and flagella associated protein 410): located in, IDA PMID:26974433
- D630045J12Rik (RIKEN cDNA D630045J12 gene): located in, IDA PMID:30120214
- Fam161a (family with sequence similarity 161, member A): is active in, IBA | located in, IDA PMID:22791751; IDA PMID:22940612; IDA PMID:24833722; ISO
- Gnat1 (G protein subunit alpha transducin 1): located in, IDA PMID:17881533
- Ift122 (intraflagellar transport 122): located in, IDA PMID:19208653
- Ift140 (intraflagellar transport 140): located in, IDA (part of photoreceptor cell; part of photoreceptor layer) PMID:20368623; IDA (part of retinal cone cell) PMID:24619649
- Ift20 (intraflagellar transport 20): located in, IDA (part of camera-type eye photoreceptor cell) PMID:21307337; IEA; ISO
- Ift52 (intraflagellar transport 52): located in, IDA (part of photoreceptor cell; part of photoreceptor layer) PMID:20368623; IEA; ISO
- Ift57 (intraflagellar transport 57): located in, IDA (part of photoreceptor cell; part of photoreceptor layer) PMID:20368623; IEA; ISO
- Ift88 (intraflagellar transport 88): located in, IDA PMID:19208653; IDA (part of photoreceptor cell; part of photoreceptor layer) PMID:20368623
- Iqcb1 (IQ calmodulin-binding motif containing 1): located in, IDA PMID:15723066; IEA; ISO
- Kif17 (kinesin family member 17): located in, IDA PMID:19384852
- Kif3a (kinesin family member 3A): located in, IDA PMID:19208653
- Kifap3 (kinesin-associated protein 3): located in, IDA PMID:19384852
- Lca5 (Leber congenital amaurosis 5 (human)): located in, IDA PMID:21606596; ISO
- Mak (male germ cell-associated kinase): located in, IDA (part of camera-type eye photoreceptor cell; part of retina) PMID:21148103
- Myo7a (myosin VIIA): located in, IDA PMID:10414956
- Nphp1 (nephronophthisis 1 (juvenile) homolog (human)): located in, IDA PMID:16885411
- Nphp4 (nephronophthisis 4 (juvenile) homolog (human)): located in, IDA (part of retina) PMID:21078623
- Pcdhb16 (protocadherin beta 16): located in, IDA PMID:18279309
- Pcdhb22 (protocadherin beta 22): located in, IDA PMID:18279309
- Rab37 (RAB37, member RAS oncogene family): located in, IDA PMID:38536817
- Rp1 (retinitis pigmentosa 1 (human)): is active in, IBA | located in, IDA (part of photoreceptor cell) PMID:11773008; IDA PMID:14507858; IEA; ISO PMID:11773008
- Rp1l1 (retinitis pigmentosa 1 homolog like 1): is active in, IBA | located in, IDA PMID:19657028
- Rpgr (retinitis pigmentosa GTPase regulator): located in, IDA PMID:10725384; IDA PMID:38536817; IMP PMID:38536817
- Rpgrip1 (retinitis pigmentosa GTPase regulator interacting protein 1): is active in, IBA | located in, IDA PMID:25398945
- Rpgrip1l (Rpgrip1-like): is active in, IBA | located in, ISO
- Septin2 (septin 2): located in, IEA
- Spata7 (spermatogenesis associated 7): located in, IDA PMID:25398945
- Sptbn5 (spectrin beta, non-erythrocytic 5): located in, IEA; ISO PMID:23704327
- Tbcc (tubulin-specific chaperone C): located in, ISS; ISO
- Tmem237 (transmembrane protein 237): located in, IDA (part of retina) PMID:20375344
- Topors (topoisomerase I binding, arginine/serine-rich): is active in, IBA | located in, IDA PMID:21159800; IEA; ISO
- Tsga10ip (testis specific 10 interacting protein): is active in, IBA
- Ttc8 (tetratricopeptide repeat domain 8): located in, IDA PMID:14520415
- Ush1g (USH1 protein network component sans): located in, IDA (part of retina) PMID:17906286
- Ush2a (usherin): located in, IDA (part of retina) PMID:17906286; IDA PMID:21212183; ISO; IEA
- Wdr19 (WD repeat domain 19): located in, IDA PMID:19208653
- Whrn (whirlin): located in, IDA (part of retina) PMID:17906286; IDA PMID:21212183; ISO; IEA

Further genes annotated to more specific terms (1):
- Ahi1 (Abelson helper integration site 1)

Identifier: GO:0032391
Parent terms: is a ciliary transition zone; part of photoreceptor cell cilium
Child terms with annotated genes: photoreceptor proximal connecting cilium (1); photoreceptor distal connecting cilium (7)
